Organism: Canis lupus familiaris
Source: Gene Ontology annotations
Aspect: biological process
Evidence codes: IEA electronic annotation

Genes annotated directly (3):
- GCN1 (GCN1 activator of EIF2AK4): involved in, IEA
- RNF14 (ring finger protein 14): involved in, IEA
- RNF25 (ring finger protein 25): involved in, IEA

GO term: protein-RNA covalent cross-linking repair
A process that rescues stalled ribosomes by removing the covalent cross-link between RNA and a protein.
Identifier: GO:0160127
Parent terms: is a rescue of stalled cytosolic ribosome
